# DGCR8

Organism: Homo sapiens
Source: miEAA, miRTarBase mature

microRNAs (19):
- hsa-let-7e-5p
- hsa-miR-1237-5p
- hsa-miR-183-5p
- hsa-miR-197-3p
- hsa-miR-30e-3p
- hsa-miR-328-5p
- hsa-miR-4447
- hsa-miR-4472
- hsa-miR-4488
- hsa-miR-4697-5p
- hsa-miR-4786-5p
- hsa-miR-652-3p
- hsa-miR-6722-5p
- hsa-miR-6795-5p
- hsa-miR-6885-5p
- hsa-miR-6887-5p
- hsa-miR-7109-5p
- hsa-miR-885-3p
- hsa-miR-92a-2-5p
